Organism: Mus musculus
Source: CellMarker 2.0
Tissue: Bone marrow
Condition: normal

Marker genes (14):
- Cd44 (CD44 antigen): experiment (PMID 17939119, 26303631, 26781600, 28537524, 28846679, 28921810)
- Eng (endoglin): reported as CD105; experiment (PMID 28537524)
- GD2: experiment (PMID 24107641)
- Itgam (integrin alpha M): experiment (PMID 28537524)
- Itgav (integrin alpha V): reported as CD51; review (PMID 34002391)
- Itgb1 (integrin beta 1 (fibronectin receptor beta)): reported as CD29; experiment (PMID 22781302, 26303631, 28537524, 28701182, 28846679)
- Ly6a (lymphocyte antigen 6 family member A): reported as Sca-1; experiment (PMID 17939119, 22889498, 26303631, 26781600, 28537524, 28701182, 28846679); review (PMID 34002391)
- Ly76 (lymphocyte antigen 76): experiment (PMID 22889498)
- Nt5e (5' nucleotidase, ecto): reported as CD73; experiment (PMID 28537524, 28701182)
- PDGFR-alpha: experiment (PMID 22889498, 23766770)
- PDGFRα: review (PMID 34002391)
- Ptprc (protein tyrosine phosphatase receptor type C): experiment (PMID 22781302, 22889498, 28537524)
- Thy1 (thymus cell antigen 1, theta): reported as CD90; experiment (PMID 17939119, 22781302, 28189639, 28921810)
- Vcam1 (vascular cell adhesion molecule 1): reported as CD106; experiment (PMID 28537524)

Cell type: Mesenchymal stem cell, Bone marrow
Cell Ontology: CL:0000134
Papers: An efficient method for isolation of murine bone marrow mesenchymal stem cells. The International journal of developmental biology 2007 (PMID 17939119) | [Effects of hypoxic preconditioning on the migration of bone marrow derived mesenchymal stem cells]. Zhonghua yi xue za zhi 2012 (PMID 22781302) | Intra-articular delivery of purified mesenchymal stem cells from C57BL/6 or MRL/MpJ superhealer mice prevents posttraumatic arthritis. Cell transplantation 2012 (PMID 22889498) | Prospective isolation of murine and human bone marrow mesenchymal stem cells based on surface markers. Stem cells international 2013 (PMID 23766770) | Neural ganglioside GD2(+) cells define a subpopulation of mesenchymal stem cells in adult murine bone marrow. Cellular physiology and biochemistry : international journal of experimental 2013 (PMID 24107641) | Isolation, selection and culture methods to enhance clonogenicity of mouse bone marrow derived mesenchymal stromal cell precursors. Stem cell research & therapy 2015 (PMID 26303631) | Establishment of mesenchymal stem cell lines derived from the bone marrow of green fluorescent protein-transgenic mice exhibiting a diversity in intracellular transforming growth factor-beta and bone morphogenetic protein signaling. Molecular medicine reports 2016 (PMID 26781600) | A novel rat fibrosarcoma cell line from transformed bone marrow-derived mesenchymal stem cells with maintained in vitro and in vivo stemness properties. Experimental cell research 2017 (PMID 28189639)
